# kinesin complex

Organism: Nakaseomyces glabratus CBS 138
Source: Gene Ontology annotations
Aspect: cellular component
Evidence codes: IDA direct assay; IPI physical interaction

Any complex that includes a dimer of molecules from the kinesin superfamily, a group of related proteins that contain an extended region of predicted alpha-helical coiled coil in the main chain that likely produces dimerization. The native complexes of several kinesin family members have also been shown to contain additional peptides, often designated light chains as all of the noncatalytic subunits that are currently known are smaller than the chain that contains the motor unit. Kinesin complexes generally possess a force-generating enzymatic activity, or motor, which converts the free energy of the gamma phosphate bond of ATP into mechanical work.

Genes annotated directly (2):
- KAR3 (Kar3p): part of, IDA PMID:23043140
- VIK1 (Vik1p): part of, IDA PMID:23043140; IPI with CGD:CAL0128117 PMID:23043140

Further genes annotated to more specific terms (1):
- CAGL0I07029g

Identifier: GO:0005871
Parent terms: is a microtubule associated complex
Child terms with annotated genes: minus-end kinesin complex (1); plus-end kinesin complex (1); kinesin I complex (1)
